Organism: Homo sapiens
Source: Harmonizome dataset TargetScan Predicted Nonconserved microRNA Targets
Set type: microRNA
Association: target gene-microRNA associations predicted using nonconserved miRNA seed sequences
Measurement: association by computational motif search

Genes (491):
MIOS RPS6KL1 ZNF571 NIT1 CARD18 SIMC1 HS3ST1 APOL6 GLO1 ALAD SLC49A4 ANAPC7 SPRR1B NLE1 WDR31 CYB5R5 PTPRT MUC12 TMA7 RNF146 PDE11A GYPC UTS2 MKRN2 KIF21A
GCNT3 CPN2 AKAP17A SIX6 LRIG2 STAMBP RAD52 PCDH11Y LCN6 RDH13 PCDH11X DEGS1 APOA1 COG7 MKNK2 DIPK2B C12orf42 FNIP1 IGF2 IL22RA2 ZNF568 CNOT4 ZNF322P1 PDGFC ADRA1A
C17orf100 DYNAP ARB2A FRMPD2 ASB3 TTF2 ANKRD10 ZNF322 RFXAP ASPHD2 GSKIP MGAT3 ZNF395 CNTN1 SEC31A IL18BP DAB1 TMC8 VPS13C MOCS2 CLDN23 LIMS4 METTL26 LDLRAP1 PHF6
CTBS APPL2 AGFG1 TCHH CCDC148 FANCI MSANTD3 SYNPO2 PAEP IQSEC1 LIMS3 NCAM1 OAS2 ZNF2 TMEM97 FAT4 SYT15 ANKRD13C-DT KDM5D MEN1 FAM53A EYA1 FSTL3 ZBTB3 PDZK1IP1
UQCRB CANX MTOR SPATA31D4 VPS36 OXNAD1 POLE3 SPATA31D3 DNAAF4 RSAD1 LUZP2 AOPEP CYP4F11 SAMD4B IL1B ENOPH1 MYEF2 MAPKAPK3 CENPBD1P CCDC25 HEPN1 RHBDL3 ASAP2 TRNAU1AP RIBC1
CHM LSM4 COPS6 MYH9 MAFB TK2 NCAPH2 PLD5 EED ACTN2 GALNT2 CALCOCO2 NADK2 CNIH3 GSTM3 TAFA2 IPO5 ZNF215 BNC1 LDLRAD3 ZNF691 PROM2 AMOTL2 ANKS1A ZFYVE26
PGP MCHR2 TNFSF9 DAB2 PWWP2A RASSF1 KRT38 CLEC4E GYPA HOXD1 DCAF1 LOC100130357 P2RX4 FGD3 NUAK2 VCF2 ZNF575 NHLRC2 ATP6V1C2 KLHDC3 ASPN FBLN1 SIPA1L2 HES1 ARHGEF12
MARK4 TMEM121B MED12L RSPO3 VGLL1 ADAM33 PCMTD1 RNF128 C2CD4C NEUROG1 DNAL1 HHAT KIAA1328 YOD1 APC SYT14 LCLAT1 ARPP21 AGAP1 ALDH6A1 CLBA1 CARINH FAM111A DTL LARP4B
CILP2 LMO7 SIX1 MICU1 OLFM4 PDIA3 FERMT1 ISG20L2 NECAB1 TMED7 LY9 SH3PXD2B GHSR EMB TIGAR UBXN10 DDX6 PAPPA TSPYL1 GAPT PPP1CC ADPRM CXCR6 TEX11 TBX3
RPA4 F5 RBM25 DLG5 CLDN11 KCNH1 ST18 NDUFS1 RALGAPB CARD8 LOX IFT56 MTRNR2L6 CDC25B RWDD1 ANGPTL1 DYSF SURF6 GPR162 N4BP3 GCOM1 RNF103 UBE2Q2 RASGRF1 NMRK1
TRIM66 ADGRD1 ATP6V1D ASCL1 CARNMT1 ITK TRIM22 DBNDD1 GIMAP1 NSD2 POLR2M PLBD2 GJA5 MS4A6A GRAMD2A METAP2 CCN2 IL2RB SLC7A6 KDR TNS3 PDP1 HS2ST1 FCER1G NUGGC
C17orf58 ATXN7L1 GRIA1 AGXT2 MPL SDHB MOSMO ANK2 BLOC1S5 FGF9 ALDH4A1 LRRFIP1 OTX2 KHK PATE2 CYP2J2 PSMA5 EOLA1 EOLA2 FMNL2 CFAP77 RPS23 CKAP2L SERINC1 TPRG1L
ACBD4 ILRUN RFX3 TEX9 ZNF594 BCL11A KALRN NEK11 RNF14 MDC1 MED20 CROCC GJD3 ARL5A TBX19 KDELR2 LNX1 DCDC1 CD6 MTMR4 RPN2 CACNG2 NPM3 SCG5 MRGBP
TMX4 DR1 GRPEL2 CYP8B1 ACTC1 NAPA MAPKBP1 CBX2 RPA2 TRMT2B CLCA2 MC5R GRM1 ADHFE1 BTBD17 RNF34 CCNJ DCAF12L2 ADSS1 TTC19 TOR1A AHRR ODR4 EVI2B PFN2
SLITRK2 RBM22 AZIN1 BDNF HTT NDUFA8 SRSF2 SPAG6 RBM38 PSIP1 VAMP7 CYB561 SLC25A29 TRIM33 MMP13 FAM153B ATP2A2 GNAQ PADI1 ATG16L1 BMP6 EPHA8 ATF7IP2 SORCS3 PRKACB
TSPAN5 CENPU GARIN1B ALKBH1 FAM174A COMMD9 DOK3 DNAJB1 APOL1 DNAJC10 GDA ADAMTS17 MGLL RC3H1 SKP1 USP9Y FBXO44 PRND SCN1A MGRN1 ZNF654 ATP2C1 AK4 CNGB1 MRPL46
SRD5A2 NOVA2 TM4SF4 NME9 ZNF555 CASK DYRK2 SLC35B4 MSANTD4 GABRA1 SEC16B MAP7D3 STC1 SLC52A3 TMEM267 TADA2B MAT2B GPANK1 HOMER1 CCRL2 BAP1 EGR2 PRRC1 HAUS2 ADCY9
OSBPL3 GSTM4 ACTL6B FMO2 PPIA RRM2 CFAP61 CHRNA7 CDC42 ZNF202 HLA-DMA PRPS1 UGT3A1 ANGPTL4 KDM5C PSD2 GAREM2 SEPTIN9 GRHL3 APCDD1L GCSAML RCC1 DYRK1A GRPEL1 DIDO1
PTCHD4 ST8SIA3 PDCD1LG2 SPRYD7 TMOD1 WDR55 TNFRSF10D SLC66A3 MMP16 GABRA2 HBS1L TSPAN12 GFPT1 WDR11 TMEM14B PPT1 CCNF CCDC68 TRIM48 ZNF532 AMZ1 TMEM129 C2orf68 AFMID EBF1
TCTN2 TNN SLC4A7 VIPAS39 WFIKKN2 MAPK1 RNF168 RRP8 TRIQK TJP2 DEF8 TPCN1 PALS1 CHRNB2 GNPTG SSNA1

Gene list: hsa-miR-4303
Link: http://www.targetscan.org/cgi-bin/targetscan/vert_70/targetscan.cgi?mirg=hsa-miR-4303
